Organism: Homo sapiens
Source: Enrichr library DisGeNET
Set type: genes associated with a disease
Resource: https://www.disgenet.org

Genes (23):
CR2, TRAJ61, ABL1, PDGFRB, SEC31A, ZMYM2, ICAM1, NRAS, TLX1, FGFR1, C12orf42, BCL2, KRT7, SLC3A2, TAL1, CD79A, MSH2, JAK2, TP53, CCR4, OLIG2, CEP85L, SCLY

Gene list: Precursor T-cell lymphoblastic lymphoma
